# growth factor binding

Organism: Xenopus laevis
Source: Gene Ontology annotations
Aspect: molecular function
Evidence codes: IEA electronic annotation; IPI physical interaction

Binding to a growth factor, proteins or polypeptides that stimulate a cell or organism to grow or proliferate.

Genes annotated directly (4):
- nodal2.L (nodal homolog 2 L homeolog): enables, IPI with gdf3.S PMID:12070085
- kdr.L (kinase insert domain receptor L homeolog): enables, IEA
- wnt11b.L (wingless-type MMTV integration site family, member 11B L homeolog): enables, IPI with UniProtKB:P51865 PMID:15797385; IPI with tdgf1.3.L PMID:15797385
- kdr.S (kinase insert domain receptor S homeolog): enables, IEA

Further genes annotated to more specific terms (15):
api5.S, igf1r.S, igfbp1.L, igfbp1.S, igfbp2.L, igfbp2.S, igfbp4.L, igfbp4.S, igfbp5.L, igfbp5.S, igfbpl1.L, kazald1.L, kazald1.S, mig30.L, mig30.S

Identifier: GO:0019838
Parent terms: is a protein binding
Child terms with annotated genes: insulin-like growth factor binding (14); fibroblast growth factor binding (1)
